Organism: Homo sapiens
Source: Enrichr library Virus-Host PPI P-HIPSTer 2020
Set type: human proteins that interact, or are predicted to interact, with a virus or viral protein
Resource: http://phipster.org/

Genes (20):
CD55 CUL4B CXADR EP300 F2 GRB2 PRSS2 PRSS3P2 SFN SRC STAT1 STAT3 TARS1 TRIM28 YWHAB YWHAE YWHAG YWHAH YWHAQ YWHAZ

Set: Coxsackievirus B5 proteinase, polyprotein region 10 (gene: 1A)
